Organism: Homo sapiens
Source: GenCC gene-disease validity submissions

Genes (1):
- FGF5 (fibroblast growth factor 5): supportive (autosomal recessive, Orphanet) PMID:24989505

Disease: familial isolated trichomegaly
Identifier: MONDO:0018472
